# Cdc73/Paf1 complex

Organism: Drosophila melanogaster
Source: Gene Ontology annotations
Aspect: cellular component
Evidence codes: IBA biological aspect of ancestor; IDA direct assay; IEA electronic annotation; ISS sequence or structural similarity; NAS non-traceable author statement

A multiprotein complex that associates with RNA polymerase II and general RNA polymerase II transcription factor complexes and may be involved in both transcriptional initiation and elongation. In Saccharomyces the complex contains Paf1p, Cdc73p, Ctr9p, Rtf1p, and Leo1p.

Genes annotated directly (12):
- Atu (Another transcription unit): part of, NAS PMID:29078288; IEA; IBA
- Rtf1 (Rtf1): part of, NAS PMID:29078288; IBA
- CG9899 (uncharacterized protein): part of, IDA PMID:39332828; IBA
- CG10887 (uncharacterized protein): part of, IDA PMID:39332828; IEA; IBA
- tplus3b (testis-specific Plus3 domain b): part of, IBA
- atms (antimeros): part of, IDA PMID:16354696; NAS PMID:29078288; IEA; IBA
- CG3909 (uncharacterized protein): part of, IDA PMID:39332828; IBA
- CG12674 (uncharacterized protein): part of, IDA PMID:39332828; IEA
- tplus3a (testis-specific Plus3 domain a): part of, IBA
- Ctr9 (Ctr9): part of, NAS PMID:29078288; IBA
- hyx (hyrax): part of, IDA PMID:16354696; NAS PMID:29078288; IEA; IBA
- CG6220 (uncharacterized protein): part of, IDA PMID:39332828; IEA; ISS; IBA

Identifier: GO:0016593
Synonyms: Paf1 complex; Paf1p complex
Parent terms: is a transcription elongation factor complex; part of RNA polymerase II, holoenzyme
